Organism: Homo sapiens
Source: Enrichr library Rare Diseases AutoRIF ARCHS4 Predictions
Set type: genes associated with a disease
Resource: https://amp.pharm.mssm.edu/geneshot/

Genes (200):
ACSL1, ADA2, ADAM8, ADGRE2, ADORA2A, AMPD3, ANPEP, ANXA11, AOAH, AP5B1, APOBR, APOL6, AQP9, ARAP1, ARHGAP27, ARHGAP30, ARRB2, BCL3, C1QA, C1QC, C2, C3AR1, C5AR1, CASP5, CCR1,
CCR5, CCRL2, CD14, CD163, CD274, CD4, CD40, CD53, CD68, CEBPB, CFB, CHMP4B, CREG1, CSF1R, CTDSP1, CTSB, CTSH, CTSS, CTSZ, CXCL16, CYBA, CYP27A1, CYTH1, CYTH4, DHX58,
EFHD2, EHBP1L1, EHD1, ELF4, ELL, EMILIN2, EPSTI1, FCER1G, FCGRT, FLVCR2, FMNL1, FTL, FURIN, GAK, GBP2, GMIP, GPR132, GPR84, GPSM3, GRAMD1A, GRN, HCK, HCLS1, HELZ2, HLA-A,
HLA-B, HLA-DRB1, HLA-E, ICAM1, IFI30, IFIH1, IFNGR2, IL10RA, IL13RA1, IL1RN, IL4R, IL6R, IRF1, IRF5, IRF7, IRF9, ITGAX, KCNQ1, LACTB, LAP3, LAPTM5, LCP2, LGALS9, LILRB1, LILRB2,
LILRB3, LILRB4, LILRB5, LITAF, LYN, MAN2B1, MAPKAPK2, MGAT1, MMP19, MOB3C, MPEG1, MSC, MVP, MX2, MYO1G, MYO9B, NCF1, NCF1C, NCF2, NCKAP1L, NFKB1, NFKB2, NFKBIE, NINJ1, NLRC5,
NOD2, NPL, OAS1, OGFR, OSCAR, PARP10, PARP12, PARP14, PFKFB3, PIK3AP1, PIK3R5, PILRA, PIM3, PLAUR, PLEKHO1, PLEKHO2, PPP1R18, PRKCD, PSAP, PTPN6, RAB7B, RAPGEF1, RASSF5, RELB, RHOG,
RIN3, RNF19B, RPS6KA1, SBNO2, SECTM1, SELENOP, SH3BP1, SHFL, SIGLEC1, SIGLEC9, SIRPA, SLAMF7, SLC15A3, SLC2A6, SLC43A2, SLC7A7, SOCS1, SOD2, SPHK1, SPI1, SQOR, SRC, STAT6, STK40, STX11,
STXBP2, SUSD6, TAP1, TCIRG1, TEP1, THEMIS2, TICAM1, TLR2, TMBIM1, TMEM127, TNFAIP2, TNFRSF14, TNFRSF1B, TNIP1, TOM1, TRAF1, TRIM25, TYMP, TYROBP, UNC93B1, VASP, VAV1, WAS, XXBAC-BPG116M5.17, ZC3H12A

Set: Primary sclerosing cholangitis
